Organism: Drosophila melanogaster
Source: Gene Ontology annotations
Aspect: molecular function
Evidence codes: IPI physical interaction

Genes annotated directly (1):
- dl (dorsal): enables, IPI with Dsp1 PMID:10606643

GO term: high mobility group box 1 binding
Binding to high mobility group box 1 (HMBGB1).
Identifier: GO:0070379
Synonyms: HMGB1 binding
Parent terms: is a cytokine binding
